PHKG2 (phosphorylase kinase catalytic subunit gamma 2)
Homo sapiens, PTMsigDB

Category: kinase substrate sites from in vitro kinase-to-phosphosite screens

Substrates and sites (64):
- ABCC1 (ATP binding cassette subfamily C member 1 (ABCC1 blood group)): S800
- ALDOA (aldolase, fructose-bisphosphate A): S17; T49
- ALDOC (aldolase, fructose-bisphosphate C): S17
- ANXA1 (annexin A1): S170
- ARFGAP2 (ARF GTPase activating protein 2): S261
- ARPC1B (actin related protein 2/3 complex subunit 1B): S333
- ATP5F1A (ATP synthase F1 subunit alpha): S76
- ATXN2L (ataxin 2 like): S273
- CAPZB (capping actin protein of muscle Z-line subunit beta): S245
- COX4I1 (cytochrome c oxidase subunit 4I1): S74
- DPYSL2 (dihydropyrimidinase like 2): S507
- EEF1D (eukaryotic translation elongation factor 1 delta): S86
- EIF3E (eukaryotic translation initiation factor 3 subunit E): S442
- EPS8L2 (EPS8 signaling adaptor L2): S709
- FTSJ3 (FtsJ RNA 2'-O-methyltransferase 3): S688
- GANAB (glucosidase II alpha subunit): S916
- GAPDH (glyceraldehyde-3-phosphate dehydrogenase): S148; S151
- GEMIN5 (gem nuclear organelle associated protein 5): S847; S854
- GLRX3 (glutaredoxin 3): S117; S120
- H1-2 (H1.2 linker histone, cluster member): S2
- HDGF (heparin binding growth factor): S83
- HNRNPU (heterogeneous nuclear ribonucleoprotein U): S780
- HSP90AA1 (heat shock protein 90 alpha family class A member 1): S476; T109
- HSP90AB1 (heat shock protein 90 alpha family class B member 1): S164
- HSPB1 (heat shock protein family B (small) member 1): S15
- HSPD1 (heat shock protein family D (Hsp60) member 1): S67
- KANK2 (KN motif and ankyrin repeat domains 2): S356
- KIF5B (kinesin family member 5B): S950
- KLC1 (kinesin light chain 1): S445
- LMO7 (LIM domain 7): S372
- LSM14B (LSM family member 14B): S349
- MACF1 (microtubule actin crosslinking factor 1): S2364
- MAP3K20 (mitogen-activated protein kinase kinase kinase 20): S567
- MARK1 (microtubule affinity regulating kinase 1): S46
- MAT2B (methionine adenosyltransferase 2 non-catalytic beta subunit): S9
- MYH9 (myosin heavy chain 9): S1304
- NHSL1 (NHS like 1): S1491
- NSFL1C (NSFL1 cofactor): S192
- PCNA (proliferating cell nuclear antigen): S152
- PDAP1 (PDGFA associated protein 1): S176
- PEBP1 (phosphatidylethanolamine binding protein 1): S54
- PGM2L1 (phosphoglucomutase 2 like 1): S175
- PKM (pyruvate kinase M1/2): S77
- PKN2 (protein kinase N2): T910
- PLEKHA5 (pleckstrin homology domain containing A5): T300
- PLIN3 (perilipin 3): S163
- PPIA (peptidylprolyl isomerase A): S51
- PPP2R5A (protein phosphatase 2 regulatory subunit B'alpha): S472
- PRDX1 (peroxiredoxin 1): S126
- PRKRA (protein activator of interferon induced protein kinase EIF2AK2): S18
- PTGES3 (prostaglandin E synthase 3): S85
- RCN1 (reticulocalbin 1): S80
- RPL13 (ribosomal protein L13): S97
- RPS25 (ribosomal protein S25): S74
- RPS3 (ribosomal protein S3): S35; S104
- RPS8 (ribosomal protein S8): S159
- SUB1 (SUB1 regulator of transcription): S104; S111
- SVIP (small VCP interacting protein): S46
- TKT (transketolase): S439
- TPI1 (triosephosphate isomerase 1): S97
- UBE2M (ubiquitin conjugating enzyme E2 M): T176
- USP8 (ubiquitin specific peptidase 8): S718
- XRCC6 (X-ray repair cross complementing 6): S477
- YBX3 (Y-box binding protein 3): T286
